AZ-628
Homo sapiens, Harmonizome dataset LINCS KinomeScan Kinase Inhibitor Targets

Set type: small molecule
Association: kinase-small molecule associations by percent inhibition of kinase by small molecule
Measurement: chemical bioactivity

Genes (29):
- CIT (citron rho-interacting serine/threonine kinase)
- CSF1R (colony stimulating factor 1 receptor)
- RET (ret proto-oncogene)
- FLT4 (fms related receptor tyrosine kinase 4)
- LYN (LYN proto-oncogene, Src family tyrosine kinase)
- EPHB4 (EPH receptor B4)
- SRC (SRC proto-oncogene, non-receptor tyrosine kinase)
- LCK (LCK proto-oncogene, Src family tyrosine kinase)
- BLK (BLK proto-oncogene, Src family tyrosine kinase)
- EPHB1 (EPH receptor B1)
- EPHA5 (EPH receptor A5)
- CSK (C-terminal Src kinase)
- EPHA8 (EPH receptor A8)
- RAF1 (Raf-1 proto-oncogene, serine/threonine kinase)
- EPHB6 (EPH receptor B6)
- FRK (fyn related Src family tyrosine kinase)
- HCK (HCK proto-oncogene, Src family tyrosine kinase)
- EPHA2 (EPH receptor A2)
- TNIK (TRAF2 and NCK interacting kinase)
- FYN (FYN proto-oncogene, Src family tyrosine kinase)
- YES1 (YES proto-oncogene 1, Src family tyrosine kinase)
- EPHA3 (EPH receptor A3)
- TXK (TXK tyrosine kinase)
- MAP3K20 (mitogen-activated protein kinase kinase kinase 20)
- RIPK2 (receptor interacting serine/threonine kinase 2)
- MINK1 (misshapen like kinase 1)
- SRMS (src-related kinase lacking C-terminal regulatory tyrosine and N-terminal myristylation sites)
- EPHA1 (EPH receptor A1)
- MAP4K4 (mitogen-activated protein kinase kinase kinase kinase 4)
